# guanosine catabolic process

Organism: Escherichia coli K-12
Source: Gene Ontology annotations
Aspect: biological process
Evidence codes: IBA biological aspect of ancestor; IDA direct assay

The chemical reactions and pathways resulting in the breakdown of guanine, guanine riboside, a nucleoside with a wide species distribution.

Genes annotated directly (1):
- xapA (xanthosine phosphorylase): involved in, IDA PMID:15808857; IDA PMID:3042752; IBA

Identifier: GO:0046115
Synonyms: guanosine breakdown; guanosine catabolism; guanosine degradation
Parent terms: is a guanosine metabolic process; is a guanosine-containing compound catabolic process
